# Kanzaki disease

Organism: Xenopus tropicalis
Source: Alliance of Genome Resources disease annotations
Evidence codes: IEA electronic annotation

A Schindler disease characterized by adult-onset of angiokeratoma corporis diffusum and mild intellectual impairment that has material basis in homozygous mutation in the gene encoding alpha-N-galactosaminidase (NAGA) on chromosome 22q13.

Associated genes (1):
- naga (N-acetylgalactosaminidase, alpha-): implicated via orthology, IEA based on NAGA (Hsa)

Identifier: DOID:0112319
Synonyms: alpha-N-acetylgalactosaminidase deficiency adult onset; Alpha-N-acetylgalactosaminidase deficiency type 2; alpha-N-Acetylgalactosaminidase Deficiency, Type II; NAGA deficiency type 2; NAGA Deficiency, Type II; Schindler disease, type 2
Parent terms: is a Schindler disease
